microRNA set: establishment of neuroblast polarity (GO:0045200)
Species: Mus musculus
Database: miEAA, GO Annotations indirect mature

microRNAs (7):
mmu-miR-1943-5p, mmu-miR-3065-5p, mmu-miR-3473a, mmu-miR-882, mmu-miR-425-5p, mmu-miR-185-5p, mmu-miR-301b-3p
